eukaryotic translation initiation factor 2 complex assembly
Xenopus laevis, Gene Ontology annotations

The aggregation, arrangement and bonding together of a set of components to form an eukaryotic translation initiation factor 2 complex.

Identifier: GO:1905143
Synonyms: eIF-2 assembly; eIF-2 formation; eIF2 assembly; eIF2 formation; eukaryotic translation initiation factor 2 complex formation
Parent terms: is a protein-containing complex assembly
Aspect: biological process
Evidence codes: ISS sequence or structural similarity

Genes annotated directly (1):
- cdc123.S (cell division cycle 123 S homeolog): acts upstream of or within, ISS
